GO term: regulation of protein localization to cell cortex
Species: Rattus norvegicus
Database: Gene Ontology annotations
Description: Any process that modulates the frequency, rate or extent of protein localization to cell cortex.
Identifier: GO:1904776
Synonyms: regulation of protein localisation to cell cortex
Parent terms: is a regulation of protein localization to cell periphery
Regulates: regulates protein localization to cell cortex
Child terms with annotated genes: regulation of protein localization to actin cortical patch (1); negative regulation of protein localization to cell cortex (1); positive regulation of protein localization to cell cortex (6)
Aspect: biological process
Evidence codes: ISO sequence orthology

Genes annotated directly (1):
- Plk1 (polo-like kinase 1): involved in, ISO

Further genes annotated to more specific terms (7):
- Numa1 (nuclear mitotic apparatus protein 1)
- Epb41 (erythrocyte membrane protein band 4.1)
- Ppp1r9b (protein phosphatase 1, regulatory subunit 9B)
- Gpsm2 (G-protein signaling modulator 2)
- Gnai1 (G protein subunit alpha i1)
- Sapcd2 (suppressor APC domain containing 2)
- Epb41l2 (erythrocyte membrane protein band 4.1-like 2)
